Organism: Homo sapiens
Source: Gene Ontology annotations
Aspect: biological process
Evidence codes: IBA biological aspect of ancestor; IEA electronic annotation

Genes annotated directly (2):
- ACTN3 (actinin alpha 3): involved in, IEA
- DMD (dystrophin): involved in, IBA

Further genes annotated to more specific terms (256):
ABAT, ABCC8, ACACB, ACE2, ADCY10, ADGRD1, ADORA1, ADRA1A, ADRA1B, ADRA2A, ADRA2B, ADRA2C, ADRB2, ADRB3, AGT, AKAP6, AKAP9, ANK2, APLNR, ARRB2, ASPH, ATP1A2, ATP1B1, ATP2A1, ATP2A2,
ATP2B1, ATP2B4, BIN1, BMP10, C12orf57, CACNA1C, CACNA1S, CACNA2D1, CACNA2D2, CACNA2D3, CACNA2D4, CACNB1, CACNB2, CACNB3, CACNB4, CACNG1, CALCA, CALHM5, CALM1, CALM2, CALM3, CAMK2B, CAMK2D, CAMK2G, CARTPT,
CASQ1, CASQ2, CAV1, CAV3, CERS1, CHGA, CHRM2, CHRM3, CHRNA3, CLIC2, CNN1, CTDP1, CTNNA3, CTTN, DAG1, DAPK3, DCANP1, DLG1, DMPK, DOCK4, DOCK5, DSC2, DSG2, DSP, EDN1,
EDN2, EDN3, EHD3, ENO1, ERRFI1, F2R, FBXO32, FGF13, FKBP1A, FKBP1B, FKBP1C, FOXO1, FOXO3, FOXP1, G6PD, GATA4, GATA5, GHRL, GHSR, GJA5, GLRX3, GNAI1, GNAS, GPER1, GRK2,
GSK3A, GSTM2, GSTO1, HAND2, HCN4, HDAC4, HRC, HSP90AA1, IGF1, IGFBP5, IL10, IL10RA, IL6ST, INS, ITGA2, JPH1, JPH2, JPH3, JPH4, JUND, JUP, KBTBD13, KCNA1, KCNB2, KCNJ2,
KCNQ1, KIT, KLF4, LMCD1, LMNA, MAP2K1, MEF2A, MIR1-1, MIR133A1, MIR143, MIR145, MIR153-1, MIR17, MIR17HG, MIR199A1, MIR199B, MIR19A, MIR19B1, MIR200C, MIR208A, MIR208B, MIR20A, MIR21, MIR214, MIR25,
MIR30E, MIR34B, MIR34C, MIR448, MIR499A, MLIP, MRGPRD, MSTN, MTPN, MYBPC3, MYBPH, MYH7, MYH7B, MYL2, MYL3, MYL5, MYL9, MYLK, MYLK2, MYMK, MYOCD, MYOG, NEUROG1, NKX2-5, NMU,
NMUR2, NOL3, NOS1, NOS3, NOTCH1, NPPA, NPR3, NR4A3, OXGR1, OXT, OXTR, P2RX4, PAK1, PARP1, PDE4B, PDE4D, PDE9A, PIK3CG, PKP2, PLN, PPARA, PPARG, PPP1R12B, PRKACA, PRKCA,
PRKD1, PRKG1, PROK2, RANGRF, RGS2, RGS4, RNF207, ROCK1, ROCK2, RYR2, SCN10A, SCN4A, SCN5A, SETD3, SLC8A1, SLC8A3, SLC9A1, SLN, SMAD3, SMAD4, SMAD7, SOD1, SPHK1, SPX, SRF,
SRI, STC1, STRIT1, STUB1, SUMO1, TACR1, TACR2, TACR3, TIFAB, TNFRSF1A, TNFRSF1B, TNNC1, TNNC2, TNNI1, TNNI3, TNNI3K, TNNT1, TNNT2, TNNT3, TOMM70, TPM1, TRDN, TRIM63, TRPC3, TRPM4,
TRPV4, TWF1, UCN, YY1, ZC3H12A, ZDHHC21

GO term: regulation of muscle system process
Any process that modulates the frequency, rate or extent of a muscle system process, a multicellular organismal process carried out by any of the organs or tissues in a muscle system.
Identifier: GO:0090257
Parent terms: is a regulation of system process
Regulates: regulates muscle system process
Child terms with annotated genes: regulation of muscle contraction (176); regulation of muscle hypertrophy (74); regulation of muscle adaptation (92); regulation of relaxation of muscle (18)
